Structure: MSppaap
Species: Caenorhabditis elegans
Database: WormBase anatomy annotations
Description: embryonic cell
Identifier: WBbt:0005913
Parent terms: is a embryonic cell

Genes expressed here (3):
- elt-6 (Transcription factor elt-6): WBPaper00040986; WBPaper00004833
- egl-18 (Putative transcription factor egl-18): WBPaper00004833
- hlh-2 (Helix-loop-helix protein hlh-2): WBPaper00002826

Genes expressed here: WBPaper00040986 (20):
- nhr-49 (NR LBD domain-containing protein;Nuclear hormone receptor family member nhr-49)
- F21D5.9 (C2H2-type domain-containing protein)
- dhhc-10 (Palmitoyltransferase)
- sup-37 (C2H2-type domain-containing protein)
- cnd-1 (Neurogenic differentiation factor 1)
- C50F7.5 (Basic proline-rich protein)
- sdz-38 (C2H2-type domain-containing protein)
- sdz-28 (BTB domain-containing protein)
- C25D7.10 (TPT domain-containing protein)
- lin-26 (Transcription factor lin-26)
- zip-8 (bZIP transcription factor 8)
- die-1 (C2H2-type domain-containing protein)
- cdc-5L (Cell division cycle 5-like protein)
- ceh-41 (Homeobox domain-containing protein)
- egl-27 (Egg-laying defective protein 27;GATA-type domain-containing protein)
- ceh-21 (Homeobox protein ceh-21)
- myrf-2 (Myelin regulatory factor homolog 2, N-terminal)
- glp-1 (glp-1/Notch intracellular domain)
- R144.3 (C2H2-type domain-containing protein)
- eef-1A.1 (Elongation factor 1-alpha)
